Relations of Homo sapiens TRPM1 in curated interaction databases, through Pathway Commons

TRPM1 interacts with BCOR (BioGRID) [PMID 26687479]; EZH2 (BioGRID) [PMID 36517590]; FXR1 (IntAct/BioGRID) [PMID 32296183]; H2BC9 (IntAct/BioGRID) [PMID 30021884]; H3-4 (IntAct/BioGRID) [PMID 30021884]; HDLBP (BioGRID) [PMID 36244648]; MYC (IntAct) [PMID 21150319]; NANOG (BioGRID) [PMID 26687479]; POU5F1 (BioGRID) [PMID 26687479]; RAF1 (BioGRID) [PMID 36244648]; TP53 (BioGRID) [PMID 32807901].